# Interleukin-6 family signaling

Organism: Rattus norvegicus
Source: Reactome, Enrichment Map gene sets
Note: members projected from human orthologs

Genes (24):
- Il6st (interleukin 6 cytokine family signal transducer)
- Osm (oncostatin M)
- Osmr (oncostatin M receptor)
- Stat3 (signal transducer and activator of transcription 3)
- Cbl (Cbl proto-oncogene)
- Jak2 (Janus kinase 2)
- Clcf1 (cardiotrophin-like cytokine factor 1)
- Il6 (interleukin 6)
- Il31 (interleukin 31)
- Tyk2 (tyrosine kinase 2)
- Lif (LIF, interleukin 6 family cytokine)
- Crlf1 (cytokine receptor-like factor 1)
- Il31ra (interleukin 31 receptor A)
- Cntfr (ciliary neurotrophic factor receptor)
- Stat1 (signal transducer and activator of transcription 1)
- Il11ra1 (interleukin 11 receptor subunit alpha 1)
- Ctf1 (cardiotrophin 1)
- Lifr (LIF receptor subunit alpha)
- Il6r (interleukin 6 receptor)
- Socs3 (suppressor of cytokine signaling 3)
- Il11 (interleukin 11)
- Ptpn11 (protein tyrosine phosphatase, non-receptor type 11)
- Cntf (ciliary neurotrophic factor)
- Jak1 (Janus kinase 1)

Identifier: R-RNO-6783589.1
